Organism: Homo sapiens
Source: Gene Ontology annotations
Aspect: biological process
Evidence codes: IBA biological aspect of ancestor; IEA electronic annotation; ISS sequence or structural similarity

Genes annotated directly (1):
- M1AP (meiosis 1 associated protein): involved in, ISS; IBA; IEA

GO term: male meiosis chromosome separation
The process in which paired chromosomes are physically detached from each other during male meiosis.
Identifier: GO:0051308
Synonyms: chromosome separation during male meiosis; male meiosis chromosome resolution
Parent terms: is a male meiosis chromosome segregation; is a meiotic chromosome separation
